# ER to Golgi transport vesicle membrane

Organism: Caenorhabditis elegans
Source: Gene Ontology annotations
Aspect: cellular component
Evidence codes: IBA biological aspect of ancestor; IEA electronic annotation; NAS non-traceable author statement

The lipid bilayer surrounding a vesicle transporting substances from the endoplasmic reticulum to the Golgi.

Genes annotated directly (1):
- sel-9 (Suppressor/enhancer of lin-12 protein 9): located in, NAS PMID:10366590

Genes annotated directly: located in, IEA (7):
npp-20, R07E5.19, scp-1, sec-23, sec-24.1, sec-24.2, slc-30A5

Genes annotated directly: is active in, IBA (7):
- memb-1 (Golgi SNAP receptor complex member 2 homolog memb-1)
- memb-2 (Golgi SNAP receptor complex member 2)
- sec-16A.1 (Protein transport protein sec-16A.1)
- sec-16A.2 (Protein transport protein sec16)
- sec-22 (Vesicle-trafficking protein SEC22b)
- uso-1 (Uso1_p115_head domain-containing protein)
- vti-1 (t-SNARE coiled-coil homology domain-containing protein)

Further genes annotated to more specific terms (2):
sar-1, sec-31

Identifier: GO:0012507
Synonyms: COPII coated vesicle membrane; endoplasmic reticulum to Golgi transport vesicle membrane; endoplasmic reticulum-Golgi transport vesicle membrane; ER to Golgi constitutive secretory pathway transport vesicle membrane; ER-Golgi transport vesicle membrane
Parent terms: is a transport vesicle membrane; is a coated vesicle membrane; part of COPII-coated ER to Golgi transport vesicle
Child terms with annotated genes: COPII vesicle coat (6)
